Kinase: MARK2 (microtubule affinity regulating kinase 2)
Species: Homo sapiens
Database: KEA3, Cheng.PPI library
Content: binding partners compiled by Cheng and colleagues

Interacting proteins (13):
PARD6G, MAP3K3, SFN, YWHAB, TAOK1, YWHAG, MTCL1, DVL3, GSK3B, PARD6A, YWHAH, PRKD1, YWHAZ
